ZNF853 (zinc finger protein 853)
Homo sapiens, ChEA3 tissue library, prostate

Content: genes co-expressed with the factor in samples of this tissue

Co-expressed genes (300):
TRO, CPA1, RP11-249L21.4, CTC1, HES7, RBMX, SCAND3, GOLGA6L17P, NACAD, FCGR2A, RP11-701H24.9, CLIC4P1, SNHG32, CSKMT, RP11-514O12.4, TMEM107, NPM1P14, RABGGTB, SERBP1P1, SPON1, RP11-345J4.3, CTD-3148I10.9, PPP1R16B, WAS, PNLIP,
UST, CCNL1, HINT3, ZNF75A, RERG, PIGY, VSIG4, FSD2, SETP5, ABHD13, CDS2, UBAP2, FCGBP, PDGFRL, C19orf48P, SHLD2P3, CYP4F22, KLF15, CTF1, WBP1L, RPL7P9, RP4-575N6.2, BLTP3A, MAGED4, CD300LF,
HLA-DOB, MRC1, KCTD7, ROR2, ZNF322P1, ZNF736P8Y, CH507-42P11.1, MTND6P2, RPL21P12, IL6STP1, AC097533.1, RP11-385M4.3, EIF1AXP2, RSL24D1P1, EBF4, KRT18P64, RP11-1094M14.7, NEK8, TUBBP2, C14orf132, NOP58, TAF1D, CPAMD8, FTH1P21, GIMAP6,
RHOQP2, IGHEP2, RP11-490H24.5, NID2, PNRC2P1, RETN, KRT18P62, TMC5, KY, U91328.2, RPL37P2, RPL7AP14, SPDYE22P, PILRA, RP11-1217F2.9, AQP4, PAICSP4, RP11-302B13.5, FTLP3, DUXA, RP1-102E24.1, TLR7, TASL, MLC1, TPMTP1,
LGALS2, ANKK1, NPAS4, GAL3ST4, ARHGEF37, GDF7, NOX4, DOCK2, DDX39B, AC115617.2, ITGB1BP2, RP11-1099M24.7, SYTL3, C11orf21, NMRK2, PRSS55, CD177P1, PDGFRA, ABC13-47656900H15.1, NOP56, AP5B1, SLC25A52, ATOH8, IGKV1D-42, MTND4LP30,
GNAQP1, ERLN, POM121L14P, SDR42E1P5, KCNAB1, ZGPAT, NOP53, CDC42P2, RIPK3, AL590762.11, AC037459.4, GNGT2, CELP, PCDH10, AC020983.5, TENT5D, RP1-99E18.2, XXBAC-B33L19.15, GDI2P1, CTC-441N14.4, SPMAP2L, HSPA8P18, RP5-828K20.1, JKAMP, IGBP1P4,
NDUFS7, RP11-20I23.3, ZNF807P, RPL6P27, JAZF1, RTEL1P1, SLC51B, TBC1D27P, LAMA2, RP11-305B6.1, RP11-638I8.1, RP11-729L2.2, SALL3, RFX1, INTS6P1, FCER2, RP11-403B2.3, CELSR1, RP11-386M24.4, KLHL36, CFAP73, RASIP1, ZAN, RHBDL3, AC010522.1,
HSD11B1, LILRB2, ZNRF2P1, SCN4B, RAD51L3-RFFL, ZNF710, CTRB2, CSF1R, JAM3, EIF4A2, DGCR8, ELL2P1, CLIC5, PMS2P4, JADE2, C10orf62, YWHAZP3, RP11-524L6.2, RP11-473P24.2, BCL11A, ENPP7P12, SIGLEC1, RPL23A, COX20P1, RP11-1012A1.4,
RP11-47F1.1, HBZ, PLD4, GATM, RP4-814D15.1, RP5-875O13.7, FOXF1, RSPH4A, RP11-157G21.2, RP11-927P21.7, CDC5L, RPL12P17, AC007875.2, FBXL7, SAP30L, NTN1, TLE2, SACK1F, RP11-231C18.3, EPAS1, ANAPC1P1, AKAP7, SPPL2B, PRSS2, MGAT3,
PTPRU, ZFP36L2, TCAF1P1, RPL3P7, KRT89P, SMAD7, C8orf44-SGK3, RWDD4P1, NWD1, AC007969.5, RPL14P1, PNCK, CH17-125A10.1, HEPH, ANGPTL2, AL358113.1, NXPH3, SALL4P7, STING1, AL161905.1, NPY6RP, TAFA5, RP11-266I3.1, CASTOR2, TEF,
HLA-E, DIRC3, ARHGAP23, MASP1, ACSL5, OBSL1, GIMAP8, RECK, MBTPS1, AC009065.1, MTMR7, EPHB6, FGD5, PTPRJ, EHD2, LIMS2, TEAD3, AL049829.1, EDNRA, TOX, LIPE, DMPK, PAGE4, TMEM255A, CHRNB4,
RP11-570P14.1, SCUBE2, TAGAP, MED28P7, IL17RA, MTCO1P22, RP11-347C12.3, PHF1, RPL13AP25, ENAM, ABLIM2, PKD1P5, CD300A, PHB1P19, ZNF423, PLXND1, CEP162, RBFOX1, IL10RA, RP11-340I6.6, ZNF99, CBX7, RP11-545A16.3, RGN, TMED10P1
